Organism: Homo sapiens
Source: miEAA, miRTarBase mature

microRNAs (37):
- hsa-let-7c-5p
- hsa-miR-106a-5p
- hsa-miR-106b-5p
- hsa-miR-17-5p
- hsa-miR-193b-3p
- hsa-miR-20a-5p
- hsa-miR-20b-5p
- hsa-miR-223-3p
- hsa-miR-302a-3p
- hsa-miR-302b-3p
- hsa-miR-302c-3p
- hsa-miR-302d-3p
- hsa-miR-302e
- hsa-miR-3609
- hsa-miR-372-3p
- hsa-miR-373-3p
- hsa-miR-4302
- hsa-miR-4645-5p
- hsa-miR-4673
- hsa-miR-4697-3p
- hsa-miR-4742-5p
- hsa-miR-4796-3p
- hsa-miR-512-3p
- hsa-miR-519d-3p
- hsa-miR-520a-3p
- hsa-miR-520b-3p
- hsa-miR-520c-3p
- hsa-miR-520d-3p
- hsa-miR-520e-3p
- hsa-miR-526b-3p
- hsa-miR-548ah-5p
- hsa-miR-570-3p
- hsa-miR-626
- hsa-miR-653-5p
- hsa-miR-6733-3p
- hsa-miR-6876-3p
- hsa-miR-93-5p

microRNA set: C9orf40
